Organism: Homo sapiens
Source: miEAA, miRTarBase mature

microRNAs (11):
- hsa-miR-603
- hsa-miR-6512-5p
- hsa-miR-2116-3p
- hsa-miR-3941
- hsa-miR-6845-3p
- hsa-miR-508-5p
- hsa-miR-8485
- hsa-miR-885-5p
- hsa-miR-329-3p
- hsa-miR-362-3p
- hsa-miR-6777-3p

microRNA set: C2orf91
